Transcription factor: ZNF320 (zinc finger protein 320)
Species: Homo sapiens
Database: ChEA3 tissue library, hematopoietic
Content: genes co-expressed with the factor in samples of this tissue

Co-expressed genes (300):
PTGIR, SCRG1, FOXP2, CAMK2B, CHST5, RP11-113I24.1, CACNA1A, CATSPERG, CELF4, LRTM1, SLC16A4, MTHFD2P1, SSTR2, CYP4F8, BCDIN3D, SLITRK2, CTB-147N14.7, RP5-1193P9.2, CH17-184J24.5, RP11-483E23.12, RP11-536P16.11, IGHVII-62-1, RP11-17E15.1, RP11-529J17.5, RP11-153F5.2,
FXYD6P3, RP11-627K11.5, AC005042.1, AC006499.9, AC007322.5, AC008622.1, AC008641.1, AC011380.1, AC012363.1, AC016734.1, AC018902.1, AC022210.1, AC026449.1, AC055866.1, AC069499.1, AC073130.2, AC091304.1, AC098784.1, AC104581.1, AC105009.1, AC126407.1, AL049872.1, AL138751.1, AL158839.1, AL356135.1,
AP001888.1, CR759815.1, CR847794.1, CT476828.15, CT476828.7, CT476828.8, CTD-2031P19.4, GU182354.5, GU182358.3, HCG19P, IGHD1-1, IGHD1-14, IGHD1-20, IGHD1-26, IGHD1-7, IGHD1OR15-1A, IGHD1OR15-1B, IGHD2-21, IGHD4-11, IGHD4-17, IGHD4-23, IGHD4-4, IGHD4OR15-4A, IGHD4OR15-4B, IGHD5-12,
IGHD5-18, IGHD5-24, IGHD5-5, IGHD5OR15-5A, IGHD5OR15-5B, IGHD6-13, IGHD6-19, IGHD6-25, IGHD6-6, IGHD7-27, IGHV1OR16-2, IGHVIII-22-2, KRT18P53, NMTRS-TGA3-1, RP1-66C13.2, RP11-145M9.2, RP11-157B13.10, RP11-23E10.5, RP11-324E6.8, RP11-395E19.5, RP11-432M8.4, RP11-435I10.6, RP11-467N20.8, RP11-552E4.4, RP6-166C19.17,
RP6-166C19.18, RP6-166C19.20, RP6-166C19.23, RPL41P5, TRBD1, TRDD1, TRDD2, TRDD3, TSPY16P, USP9YP22, USP9YP24, WI2-1043J20.1, GS1-388B5.8, AC087651.1, TSPY21P, CYP3A137P, AC063956.1, AC063956.2, AC087499.8, CTD-2057D4.2, RP11-105L10.1, CT47A6, RP11-790L1.3, RP11-507A3.1, TRAPPC2P9,
RP13-177J6.1, RP13-177J6.2, ELOCP13, CH17-223I5.7, RP1-37N7.7, AC006335.10, CTD-2579N5.4, KRTAP9-11P, AC010154.2, KRTAP5-14P, RP11-42I10.3, RP11-485B17.12, RP1-202I21.3, TSPY18P, TSPY19P, GU182354.3, AC137527.2, RP11-564H18.1, DUX4L12, RP4-608O15.3, AC009947.2, KSR1P1, AP000351.4, RP11-1236K1.11, AL135842.1,
RP11-492L8.1, NYAP2, RP11-568A7.1, RP6-166C19.12, RP6-166C19.13, RP6-166C19.15, RP6-166C19.16, RP6-166C19.19, RP6-166C19.21, REXO1L4P, KLLN, PRAMEF28P, AGPAT5P1, RP11-932O9.3, RPS27AP14, RP5-1014O16.9, ELOCP5, SLC25A1P2, PTGES3L, RP1-232L24.5, GU182353.5, AC007557.5, RP11-160K17.1, PLA2G12AP2, OR9G2P,
RP11-1437A8.7, RP11-23E10.7, RP11-373F14.2, GU182355.5, RP1-138A5.2, RP11-657G5.2, RP11-167H9.1, RP5-901A4.5, RP11-144A16.4, RP11-726G23.8, RP1-209B9.2, AC004386.3, ELOCP4, RP11-75A5.1, RP11-700E23.3, CTD-2194M22.1, RP1-107N3.2, USP9YP8, GU182352.6, RP11-521D12.4, RP11-450H5.4, RP11-475F14.1, RP4-667H12.4, CTC-457E21.7, RP11-468N14.8,
ELOCP17, MTCO3P46, AC009518.3, MRPS17P3, RP3-393B19.1, RP11-148O7.2, RP11-14J16.1, AC007274.5, RP11-121C1.1, TAAR7P, WBP1LP5, MTND5P22, RP11-468N14.7, RCC2P2, RP11-37O16.8, TRIM60P10Y, AC006445.1, RP13-359K18.1, RP11-510N19.3, ELOCP11, ELOCP16, ELOCP10, ELOCP34, IGHVIII-25-1, RBM22P7,
HMGN1P34, RP11-366N18.2, HLA-DQB3, MTND1P1, CRPP1, AC009121.1, CTD-2331H12.9, NUPR1, TMPRSS7, RP11-484M3.5, DEFB117, AC007274.2, IGHD2OR15-2A, IGHD2OR15-2B, IGKV3-34, PCDHB1, CH17-184J24.3, CH17-184J24.4, CH17-220P3.1, CH17-220P3.2, CH17-220P3.3, RP11-380I20.2, AL133475.1, GS1-388B5.6, RP5-1021I20.7,
RP13-34L8.8, RP11-295P22.3, MEF2AP1, HLA-N, TSPY24P, MTND4LP3, GAPDHP53, HSPE1P24, REXO1L9P, OR5AQ1P, GPR85, RP11-468N14.3, RP11-1437A8.2, RP11-163O19.3, ARL5AP1, RP11-147B8.3, RP11-575N15.1, RP3-380C13.2, REXO1L5P, AC073465.2, RP11-80F22.16, RP11-370P15.1, TFAP4, RP4-655L22.5, RP1-302D9.5,
FGFR3P1, KRTAP20-1, TSPY17P, RBMY2XP, RP11-598F17.2, MRPS16P3, LCE3B, CTA-21C21.1, AC010655.1, OR7A18P, NDUFA5P7, RP1-300I2.3, RP4-562D20.2, IGHVIII-5-1, RP11-232A1.2, ZYXP1, PHB1P14, CYP2C59P, OR5G1P, GS1-466O4.3, AC053503.2, RP11-80N2.2, RP11-317O24.3, TEX28P1, TEX28P2
